Cyst
Homo sapiens, Enrichr library DisGeNET

Set type: genes associated with a disease
Resource: https://www.disgenet.org

Genes (168):
ABCB1, ACTRT1, ADCY6, ADGRG1, AGT, ALDH1A3, ANGPT2, ANO1, ANO7L1, APRT, AR, ARF6, ARL6IP1, ATF2, BAG1, BCL2, BHD, BICC1, BIRC3, BIRC5, BRCA1, CA9, CAST, CAV1, CC2D2A,
CD34, CD44, CD53, CDC42, CDH1, CDH8, CEACAM5, CEP290, CFTR, CLDN3, CLDN4, CLDN7, CMD1B, COL4A1, CRYL1, CST1, CXCR2, CYP1A1, DAB2IP, DAG1, DICER1, DNAAF1, DVL1, EDN1, EGF,
EPAS1, EPCAM, EPO, EPOR, ESR1, ESR2, EXOC5, FAT1, FBLN1, FGF2, FGF7, FKRP, FLCN, FOXP3, GAD1, GDNF, GLUD1, GNAS, GPNMB, H6PD, HCA1, HGF, HILPDA, HNF1B, HOXA10,
HOXA7, HS6ST1, HS6ST2, IGFBP2, IGHA1, IHH, INSL3, ITPR1, IVL, JCHAIN, KIF3A, KRAS, KRT17, KRT19, KRT6A, LAMA1, LAMA2, LGALS4, LIF, MAGI2, MCL1, MIR145, MLC1, MMP1, MMP13,
MMP2, MMP9, MTUS1, MUC5B, MXI1, MYO5B, NPHP3, NPHS1, OCRL, PAK1, PAK2, PAX2, PAX8, PCM1, PCNA, PDCD6IP, PDX1, PECAM1, PGR, PIK3C2A, PKD1, PKD2, PKHD1, PLK1, POMGNT1,
PRKCI, PRKCSH, PRKD1, PSMC3IP, PTCH1, PTEN, PTGER2, PTH, RAB11A, RAC1, RAD9A, REN, RET, RNASET2, RNF43, RS1, RXFP2, SCT, SDC1, SEC63, SFRP5, SHH, SLC12A2, SLPI, SNCG,
SNORD118, SPAG11A, SPAG11B, STAR, TERT, TNC, TNF, TSC1, TSC2, UGDH, UMOD, VCAM1, VDR, VEGFA, VHL, VPS51, WDR1, WNT10A
